Organism: Homo sapiens
Source: Enrichr library DisGeNET
Set type: genes associated with a disease
Resource: https://www.disgenet.org

Genes (109):
- ABCG1 (ATP binding cassette subfamily G member 1)
- ACADM (acyl-CoA dehydrogenase medium chain)
- ACE (angiotensin I converting enzyme)
- ADIPOQ (adiponectin, C1Q and collagen domain containing)
- AHR (aryl hydrocarbon receptor)
- AKR1C2 (aldo-keto reductase family 1 member C2)
- ANXA2 (annexin A2)
- ANXA5 (annexin A5)
- APBB2 (amyloid beta precursor protein binding family B member 2)
- APP (amyloid beta precursor protein)
- ARHGEF12 (Rho guanine nucleotide exchange factor 12)
- ATP7B (ATPase copper transporting beta)
- BCAT1 (branched chain amino acid transaminase 1)
- CALM1 (calmodulin 1)
- CAV1 (caveolin 1)
- CAVIN1 (caveolae associated protein 1)
- CD36 (CD36 molecule (CD36 blood group))
- CLIC4 (CLIC family member 4)
- CNR1 (cannabinoid receptor 1)
- COPG2 (coat protein complex I subunit gamma 2)
- CSHL1 (chorionic somatomammotropin hormone like 1)
- CTSD (cathepsin D)
- CYP2D6 (cytochrome P450 family 2 subfamily D member 6 (gene/pseudogene))
- DNAH11 (dynein axonemal heavy chain 11)
- DRD2 (dopamine receptor D2)
- DYNC1LI2 (dynein cytoplasmic 1 light intermediate chain 2)
- FBLN2 (fibulin 2)
- FBXO21 (F-box protein 21)
- FEZ2 (fasciculation and elongation protein zeta 2)
- FGF1 (fibroblast growth factor 1)
- FSTL1 (follistatin like 1)
- FTO (FTO alpha-ketoglutarate dependent dioxygenase)
- GDF15 (growth differentiation factor 15)
- GH1 (growth hormone 1)
- GHRL (ghrelin and obestatin prepropeptide)
- GNB3 (G protein subunit beta 3)
- GRB14 (growth factor receptor bound protein 14)
- GSN (gelsolin)
- HDHD2 (haloacid dehalogenase like hydrolase domain containing 2)
- HTR2C (5-hydroxytryptamine receptor 2C)
- HYCC2 (hyccin PI4KA lipid kinase complex subunit 2)
- IDO1 (indoleamine 2,3-dioxygenase 1)
- IGFBP5 (insulin like growth factor binding protein 5)
- INSIG2 (insulin induced gene 2)
- IPO11 (importin 11)
- IQGAP1 (IQ motif containing GTPase activating protein 1)
- KCNMA1 (potassium calcium-activated channel subfamily M alpha 1)
- KCNMB1 (potassium calcium-activated channel subfamily M regulatory beta subunit 1)
- LARGE1 (LARGE xylosyl- and glucuronyltransferase 1)
- LBP (lipopolysaccharide binding protein)
- LEP (leptin)
- LPGAT1 (lysophosphatidylglycerol acyltransferase 1)
- MAP4 (microtubule associated protein 4)
- MAPRE1 (microtubule associated protein RP/EB family member 1)
- MAPT (microtubule associated protein tau)
- ME1 (malic enzyme 1)
- MEN1 (menin 1)
- MEST (mesoderm specific transcript)
- MMP12 (matrix metallopeptidase 12)
- MMP2 (matrix metallopeptidase 2)
- MPRIP (myosin phosphatase Rho interacting protein)
- MYO10 (myosin X)
- MYO1B (myosin IB)
- NDC1 (NDC1 transmembrane nucleoporin)
- NDUFB9 (NADH:ubiquinone oxidoreductase subunit B9)
- NEK7 (NIMA related kinase 7)
- NID1 (nidogen 1)
- NPR3 (natriuretic peptide receptor 3)
- NSD1 (nuclear receptor binding SET domain protein 1)
- OSBPL8 (oxysterol binding protein like 8)
- OXT (oxytocin/neurophysin I prepropeptide)
- PALLD (palladin, cytoskeletal associated protein)
- PALM2AKAP2 (PALM2 and AKAP2 fusion)
- PCYOX1 (prenylcysteine oxidase 1)
- PIK3CA (phosphatidylinositol-4,5-bisphosphate 3-kinase catalytic subunit alpha)
- POMC (proopiomelanocortin)
- PPARD (peroxisome proliferator activated receptor delta)
- PRKACA (protein kinase cAMP-activated catalytic subunit alpha)
- PRKD3 (protein kinase D3)
- PRPS1 (phosphoribosyl pyrophosphate synthetase 1)
- PYCARD (PYD and CARD domain containing)
- RAMP2 (receptor activity modifying protein 2)
- RFNG (RFNG O-fucosylpeptide 3-beta-N-acetylglucosaminyltransferase)
- RPL28 (ribosomal protein L28)
- RPS28 (ribosomal protein S28)
- RPS8 (ribosomal protein S8)
- RYK (receptor like tyrosine kinase)
- SCD (stearoyl-CoA desaturase)
- SEPSECS (Sep (O-phosphoserine) tRNA:Sec (selenocysteine) tRNA synthase)
- SERPINB6 (serpin family B member 6)
- SESTD1 (SEC14 and spectrin domain containing 1)
- SETBP1 (SET binding protein 1)
- SIPA1L1 (signal induced proliferation associated 1 like 1)
- SLU7 (spliceosome associated SLU7)
- SORBS2 (sorbin and SH3 domain containing 2)
- SPARC (secreted protein acidic and cysteine rich)
- SPTBN1 (spectrin beta, non-erythrocytic 1)
- STIM2 (stromal interaction molecule 2)
- STS (steroid sulfatase)
- THRA (thyroid hormone receptor alpha)
- TNF (tumor necrosis factor)
- TP53 (tumor protein p53)
- TPM4 (tropomyosin 4)
- TSEN2 (tRNA splicing endonuclease subunit 2)
- UBE2A (ubiquitin conjugating enzyme E2 A)
- VIM (vimentin)
- VPS13D (vacuolar protein sorting 13 homolog D)
- ZDHHC2 (zDHHC palmitoyltransferase 2)
- ZWILCH (zwilch kinetochore protein)

Gene set: Weight Gain
